Organism: Homo sapiens
Source: miEAA, SM2miR mature

microRNAs (2):
- hsa-miR-21-5p
- hsa-miR-92a-3p

microRNA set: 3,3'-diindolylmethane (BR-DIM)
